Set: PMC6344081-elife-40364-supp1.xlsx-10days Down 1 5 fold-Symbol
Species: Homo sapiens
Database: Enrichr library Rummagene signatures
Study: PMC6344081
Set type: gene sets mined from supplementary tables of open-access papers
Resource: https://rummagene.com/

Labelled down (386):
ABCA1 ABLIM1 ACTC1 ADAM12 ADAM19 ADAMTS1 ADAMTS12 ADAMTS5 ADAMTS6 ADAMTSL1 ADCY4 ADGRL4 AFF3 AGT AHRR AK5 ALDH1A3 ALPK2 AMIGO2 ANKRD37 ANTXR2 ANXA3 APOBEC3B APOBEC3D APOBEC3F
APOBEC3G APOBEC3H ARG2 ARHGDIA ARHGEF2 ARL4C ARNT2 ARRDC3 ARRDC4 ARSI ASNS ASPHD2 ATOH8 ATP13A3 ATP8B1 BAALC BACH1 BAMBI BCAT1 BDKRB1 BDKRB2 BDNF BEX1 BEX2 BEX4
BLM BST1 CA12 CADM1 CARD10 CBLB CBS CCKAR CD200 CD44 CDC6 CDCP1 CDH13 CDH2 CDH6 CDK15 CDKN2A CDKN2B CEACAM1 CEACAM21 CEACAM5 CEACAM6 CEACAM7 CEBPG CELF2
CELSR1 CEMIP CENPV CFI CGNL1 CHAC1 CHI3L1 CITED2 CLDN11 CLIC3 CNN1 COL12A1 COL14A1 COL6A1 COLEC12 COTL1 CPA4 CPE CPEB1 CREB5 CTH CTNNA1 CTTN CXCL12 DACT1
DCBLD2 DCLK1 DDAH1 DLC1 DLX2 DNAJC3 DOK5 DPP4 DPYSL3 DRAM1 DTL DUSP2 E2F7 ELFN1 EMB ENC1 ENOX1 EPB41L4B EPHA5 ERMN ESM1 EVA1A EXOSC6 EXT1 F2RL2
FABP3 FABP5 FABP5P3 FBLIM1 FBXL20 FCRLB FGF2 FGF5 FHOD3 FILIP1L FLNB FLNC FMN2 FNDC1 FOSL2 FOXD1 FOXP1 FRMD5 FRMD6 FST GALM GALNT12 GAP43 GATA6 GDF5
GLIPR1 GPR68 GPRC5A GREM1 GREM2 GTPBP2 HAPLN1 HAS3 HECW2 HEG1 HINT3 HMCN1 HMOX1 HOXA3 HSPB7 HYI ID1 ID2 ID3 ID4 IER3 IFI30 IFIT3 IGF1R IGFBP3
IL11 IL6 IL7R INHBA INHBE INKA2 ITGA2 ITGA6 ITIH5 JUN KCND3 KCNMA1 KCNN4 KCNQ5 KCTD16 KIF18A KIF23 KIRREL3 KIT KLHL13 KLHL5 KRT18 KRT19 KRT33A KRT7
KRT81 KRTAP1-1 KRTAP1-3 KRTAP1-4 KRTAP1-5 LACC1 LAMA4 LARGE1 LARP6 LDB2 LGR4 LIF LMNB1 LMO4 LONP1 LOXL2 LPXN LRATD2 LRRN3 LRRN4CL LXN LY96 LYPD1 LYPD6 LYPD6B
MAD2L1 MAP3K7CL MARCKSL1 MATN2 MBP MCM10 MCM5 MCM7 MEGF6 MEST MET MGARP MKI67 MMP16 MOCOS MOSPD1 MPPED2 MSANTD3-TMEFF1 MTHFD2 MXD1 MYOCD NAV3 NCKAP5 NET1 NF2
NGF NHS NIBAN1 NMT2 NR1D2 NREP NRG1 NTM NTN4 OCIAD2 OPCML P4HB PAFAH1B3 PAPPA PAPPA2 PCDH10 PCED1B PCK2 PDCD1LG2 PDE11A PDE1C PDLIM5 PDPN PER2 PHGDH
PHLDA1 PHLDB2 PIEZO2 PKP1 PLAUR PLD5 PLPP4 PODXL POLDIP3 PPP1R15A PRAG1 PRDM1 PSAT1 PSD3 PSG1 PSG3 PSG4 PSG6 PSG7 PSG8 PSG9 PSPH PTGFRN PTK7 PTPRF
PXK QPRT RAB33A RAB3B RAC2 RANGAP1 RARRES1 RBM24 RBP1 RFLNA RGMB RGS4 RGS7 RHOJ ROR1 S100A2 SCD SCIN SCRG1 SCUBE3 SDC1 SEMA5A SERPINB2 SERPINE1 SESN2
SFRP4 SH2D4A SHB SHISA2 SIGLEC15 SLC12A8 SLC14A1 SLC16A4 SLC22A3 SLC3A2 SLC4A5 SLC4A7 SLC7A11 SLC7A5 SLC8A1 SMURF2 SMYD3 SOX11 SOX9 SPC25 SPOCD1 SPOCK1 STAC STAT1 STAT4
SV2A SYBU SYNE1 SYNJ2 SYNPO2 SYT15 SYT15B SYTL2 TAF13 TCEAL7 TENM2 TFAP2A TFRC TGM2 TLE3 TMEFF1 TMEM131L TMEM200A TMEM268 TOX2 TRAK1 TRIB3 TRIM6 TRPC4 TSPAN13
TXNIP UGCG VEGFA VEGFC VEPH1 VLDLR VSTM4 WARS1 WDR1 ZMAT4 ZNF280B
